Organism: Homo sapiens
Source: Alliance of Genome Resources disease annotations
Evidence codes: IAGP association of genotype and phenotype

Associated genes (1):
- THG1L (tRNA-histidine guanylyltransferase 1 like): implicated, IAGP

Disease: autosomal recessive spinocerebellar ataxia 28
An autosomal recessive cerebellar ataxia characterized by onset in early childhood of mildly delayed motor development, gait ataxia, incoordination of fine motor movements, and dysarthria that has material basis in homozygous mutation in the THG1L gene on chromosome 5q33.
Identifier: DOID:0070409
Synonyms: SCAR28; THG1L-RELATED DISORDER
Parent terms: is a autosomal recessive cerebellar ataxia
